# cardiac left ventricle formation (GO:0003218)

Organism: Mus musculus
Source: miEAA, GO Annotations indirect mature

microRNAs (7):
- mmu-miR-760-5p
- mmu-miR-326-3p
- mmu-miR-34b-3p
- mmu-miR-3473c
- mmu-miR-1894-5p
- mmu-miR-3971
- mmu-miR-330-5p
